GO term: basic amino acid transport
Species: Arabidopsis thaliana
Database: Gene Ontology annotations
Description: The directed movement of basic amino acids, amino acids with a pH above 7, into, out of or within a cell, or between cells, by means of some agent such as a transporter or pore.
Identifier: GO:0015802
Parent terms: is a amino acid transport
Child terms with annotated genes: histidine transport (1); basic amino acid transmembrane transport (6)
Aspect: biological process
Evidence codes: IBA biological aspect of ancestor; IDA direct assay; IEA electronic annotation; TAS traceable author statement

Genes annotated directly (2):
- AAP3 (amino acid permease 3): acts upstream of or within, IDA PMID:12148530 | involved in, IBA; IEA
- AAP5 (amino acid permease 5): acts upstream of or within, TAS PMID:12148530 | involved in, IBA; IEA

Further genes annotated to more specific terms (5):
AAT1, AT4G20100, BAC2, CAT4, CAT5
